GO0015321 sodium dependent phosphate transmembrane transporter activity
Rattus norvegicus, miEAA, miRWalk GO mature

microRNAs (2):
rno-miR-7a-5p, rno-miR-327
